Organism: Homo sapiens
Source: miEAA, miRPathDB GO Biological process mature

microRNAs (6):
hsa-miR-200c-3p, hsa-miR-29a-3p, hsa-miR-29b-3p, hsa-miR-29c-3p, hsa-miR-423-3p, hsa-miR-5682

microRNA set: primitive erythrocyte differentiation
